forebrain morphogenesis
Canis lupus familiaris, Gene Ontology annotations

The process in which the anatomical structures of the forebrain are generated and organized. The forebrain is the anterior of the three primary divisions of the developing chordate brain or the corresponding part of the adult brain (in vertebrates, includes especially the cerebral hemispheres, the thalamus, and the hypothalamus and especially in higher vertebrates is the main control center for sensory and associative information processing, visceral functions, and voluntary motor functions).

Identifier: GO:0048853
Synonyms: prosencephalon morphogenesis
Parent terms: is a anatomical structure morphogenesis; part of forebrain development; part of brain morphogenesis
Aspect: biological process
Evidence codes: IEA electronic annotation

Genes annotated directly (1):
- SMO (smoothened, frizzled class receptor): involved in, IEA
